# regulation of transcription by RNA polymerase I

Organism: Homo sapiens
Source: miEAA, miRPathDB GO Biological process mature

microRNAs (8):
hsa-let-7b-5p hsa-miR-125a-5p hsa-miR-125b-5p hsa-miR-16-5p hsa-miR-205-5p hsa-miR-381-3p hsa-miR-615-3p hsa-miR-744-5p
